Organism: Danio rerio
Source: FishEnrichr library Phenotype GeneRIF
Set type: genes linked to the term through PubMed papers that mention both

Genes (9):
cebpa, csf3a, etsrp, gata1a, ism1, mpx, nr4a2b, nr4a3, ptenb

Gene list: neutrophil progenitor cell
